# PACRITINIB

Organism: Homo sapiens
Source: Probes & Drugs

Targets (51):
- AAK1 (AP2 associated kinase 1): biochemical pActivity 7.38
- ACVR1 (activin A receptor type 1): biochemical pActivity 7.66
- ADCK1 (aarF domain containing kinase 1): biochemical pActivity 7.48
- AURKB (aurora kinase B): biochemical pActivity 6.19
- BMP2K (BMP2 inducible kinase): biochemical pActivity 7.41
- CAMKK2 (calcium/calmodulin dependent protein kinase kinase 2): biochemical pActivity 5.11
- CCNA1 (cyclin A1): biochemical pActivity 5.41
- CCNA2 (cyclin A2): biochemical pActivity 5.41
- CDK16 (cyclin dependent kinase 16): biochemical pActivity 5.51
- CDK2 (cyclin dependent kinase 2): biochemical pActivity 5.41
- CDK9 (cyclin dependent kinase 9): biochemical pActivity 6.0
- CILK1 (ciliogenesis associated kinase 1): biochemical pActivity 6.57
- CLK1 (CDC like kinase 1): biochemical pActivity 6.86
- CSF1R (colony stimulating factor 1 receptor): biochemical pActivity 7.4
- CSNK2A2 (casein kinase 2 alpha 2): biochemical pActivity 6.41
- CYP2D6 (cytochrome P450 family 2 subfamily D member 6 (gene/pseudogene)): biochemical pActivity 5.3
- DDR1 (discoidin domain receptor tyrosine kinase 1): biochemical pActivity 4.15
- FECH (ferrochelatase): biochemical pActivity 4.17
- FER (FER tyrosine kinase): biochemical pActivity 5.44
- FLT3 (fms related receptor tyrosine kinase 3): inhibitor; biochemical pActivity 7.66; cellular pActivity 7.51
- GAK (cyclin G associated kinase): biochemical pActivity 6.17
- GSK3A (glycogen synthase kinase 3 alpha): biochemical pActivity 5.29
- IKBKE (inhibitor of nuclear factor kappa B kinase subunit epsilon): biochemical pActivity 6.15
- IRAK1 (interleukin 1 receptor associated kinase 1): biochemical pActivity 7.0
- IRAK3 (interleukin 1 receptor associated kinase 3): biochemical pActivity 7.46
- JAK1 (Janus kinase 1): inhibitor; biochemical pActivity 5.89; cellular pActivity 5.89
- JAK2 (Janus kinase 2): inhibitor; biochemical pActivity 7.64; cellular pActivity 7.08; drug target
- JAK3 (Janus kinase 3): inhibitor, modulator; biochemical pActivity 6.28
- LCK (LCK proto-oncogene, Src family tyrosine kinase): biochemical pActivity 5.18
- LIMK2 (LIM domain kinase 2): biochemical pActivity 4.28
- MAP3K20 (mitogen-activated protein kinase kinase kinase 20): biochemical pActivity 5.53
- MAP4K1 (mitogen-activated protein kinase kinase kinase kinase 1): biochemical pActivity 6.8
- MAP4K2 (mitogen-activated protein kinase kinase kinase kinase 2): biochemical pActivity 5.43
- MAP4K4 (mitogen-activated protein kinase kinase kinase kinase 4): biochemical pActivity 6.53
- MAPK8 (mitogen-activated protein kinase 8): biochemical pActivity 5.71
- NEK9 (NIMA related kinase 9): biochemical pActivity 5.75
- NQO2 (N-ribosyldihydronicotinamide:quinone dehydrogenase 2): biochemical pActivity 8.4
- PDGFRB (platelet derived growth factor receptor beta): biochemical pActivity 5.57
- PRKCA (protein kinase C alpha): biochemical pActivity 6.03
- PRKCB (protein kinase C beta): biochemical pActivity 5.14
- PRKG1 (protein kinase cGMP-dependent 1): biochemical pActivity 5.82
- STK10 (serine/threonine kinase 10): biochemical pActivity 5.54
- STK11 (serine/threonine kinase 11): biochemical pActivity 8.52
- STK16 (serine/threonine kinase 16): biochemical pActivity 5.73
- TAOK1 (TAO kinase 1): biochemical pActivity 5.66
- TAOK2 (TAO kinase 2): biochemical pActivity 5.47
- TBK1 (TANK binding kinase 1): biochemical pActivity 4.3
- TNIK (TRAF2 and NCK interacting kinase): biochemical pActivity 7.05
- TNK1 (tyrosine kinase non receptor 1): biochemical pActivity 6.05
- TNK2 (tyrosine kinase non receptor 2): biochemical pActivity 5.03
- TYK2 (tyrosine kinase 2): biochemical pActivity 7.3
